tdt
Homo sapiens, Harmonizome dataset GeneRIF Biological Term Annotations

Set type: biological term
Association: gene-biological term associations from literature-supported statements describing functions of genes
Measurement: association by literature curation

Genes (8):
- CACNA1H (calcium voltage-gated channel subunit alpha1 H)
- DNTT (DNA nucleotidylexotransferase)
- DNTTIP1 (deoxynucleotidyltransferase terminal interacting protein 1)
- KCNN3 (potassium calcium-activated channel subfamily N member 3)
- PAX5 (paired box 5)
- POLM (DNA polymerase mu)
- PTPN22 (protein tyrosine phosphatase non-receptor type 22)
- RGS4 (regulator of G protein signaling 4)
